# Abnormal Respiratory Electron Transport Chain MP:0010955

Organism: Mus musculus
Source: Enrichr library MGI Mammalian Phenotype Level 4 2024
Set type: genes associated with a phenotype
Resource: http://www.informatics.jax.org/

Genes (41):
Abcg2, Adipoq, Afg3l2, Aifm1, Apaf1, C1qbp, Casp9, Cav1, Cdk5rap1, Chchd10, Chdh, Cisd2, Cox7a2l, Esrrg, Hint2, Htra2, Lep, Lepr, Lmna, Mmut, mt-Nd6, Ndufs4, Ndufs6, Pdss2, Pink1,
Polg2, Rnaseh1, Sdhd, Shmt2, Slc41a1, Snca, Sod2, Sqstm1, Stmp1, Surf1, Taco1, Tfb1m, Them5, Trp53inp1, Uqcc6, Uqcrfs1
